# Palmoplantar peeling

Organism: Homo sapiens
Source: Human Phenotype Ontology gene annotations

Splitting within the the upper lyer (stratum corneum) of the epidermis clinically characterized by shedding of dead cells from the outermost layer of skin.

Genes with this phenotype in their diseases (2):
- SPINK5 (serine peptidase inhibitor Kazal type 5): Netherton syndrome (OMIM:256500, 2/5)
- CTSB (cathepsin B): keratolytic winter erythema (OMIM:148370)

Identifier: HP:0025819
Synonyms: Palmoplantar desquamation; Palmoplantar keratolysis
Parent terms: is a Abnormality of the plantar skin of foot
